Compound: ML069
Species: Homo sapiens
Database: Probes & Drugs

Targets (17):
- ALOX15 (arachidonate 15-lipoxygenase): biochemical pActivity 4.6
- BRCA1 (BRCA1 DNA repair associated): biochemical pActivity 4.9
- CHRM1 (cholinergic receptor muscarinic 1): biochemical pActivity 5.85
- CYP1A2 (cytochrome P450 family 1 subfamily A member 2): biochemical pActivity 4.7
- CYP3A4 (cytochrome P450 family 3 subfamily A member 4): biochemical pActivity 4.8
- GNAI1 (G protein subunit alpha i1): biochemical pActivity 7.7
- HBB (hemoglobin subunit beta): biochemical pActivity 4.9
- HIF1A (hypoxia inducible factor 1 subunit alpha): biochemical pActivity 6.3
- MAPK1 (mitogen-activated protein kinase 1): biochemical pActivity 4.7
- NFKB1 (nuclear factor kappa B subunit 1): biochemical pActivity 5.3
- PAX8 (paired box 8): cellular pActivity 5.06
- RGS12 (regulator of G protein signaling 12): biochemical pActivity 7.7
- S100A4 (S100 calcium binding protein A4): biochemical pActivity 6.38
- STAT6 (signal transducer and activator of transcription 6): biochemical pActivity 5.5
- THPO (thrombopoietin): biochemical pActivity 7.6
- TP53 (tumor protein p53): biochemical pActivity 4.6
- TSHR (thyroid stimulating hormone receptor): biochemical pActivity 5.4
